GO term: negative regulation of T cell differentiation
Species: Rattus norvegicus
Database: Gene Ontology annotations
Description: Any process that stops, prevents, or reduces the frequency, rate or extent of T cell differentiation.
Identifier: GO:0045581
Synonyms: down regulation of T cell differentiation; down-regulation of T cell differentiation; downregulation of T cell differentiation; negative regulation of T lymphocyte differentiation; negative regulation of T-cell differentiation; negative regulation of T-lymphocyte differentiation
Parent terms: is a regulation of T cell differentiation; is a negative regulation of lymphocyte differentiation; is a negative regulation of T cell activation
Regulates: negatively regulates T cell differentiation
Child terms with annotated genes: negative regulation of T cell differentiation in thymus (10); negative regulation of memory T cell differentiation (2); negative regulation of cytotoxic T cell differentiation (1); negative regulation of regulatory T cell differentiation (9); negative regulation of alpha-beta T cell differentiation (32)
Aspect: biological process
Evidence codes: ISO sequence orthology

Genes annotated directly (2):
- Ifnl1 (interferon, lambda 1): involved in, ISO
- Ifnb1 (interferon beta 1): involved in, ISO

Genes annotated directly: acts upstream of or within, ISO (4):
Cd74 Dtx1 Nrarp Prdx2

Further genes annotated to more specific terms (51):
Anxa1 Ascl2 Bcl6 Bmp4 Cbfb Cd44 Cd69 Cdkn2a Ctla4 Erbb2 Fgl2 Foxj1 Foxp3 Gli3 Hlx Hmgb1 Hspb1 Ihh Il2 Il4 Il4r Irf1 Jak3 Lag3 Lgals1
Lilrb4 Loxl3 Mdk Mir21 Mir30b Nfkbid Pf4 Ptpn2 Rag2 Rc3h1 Rc3h2 Runx1 Runx3 Shh Slc4a2 Smad7 Socs1 Socs5 Stat5a Tbx21 Tmem131l Tnfsf18 Tnfsf4 Zbtb7b Zc3h12a
Zc3h8
